DH domain binding
Rattus norvegicus, Gene Ontology annotations

Binding to a DH (Dbl homology) domain of a protein. The DH domain contains three structurally conserved regions separated by more variable regions. It is composed of 11 alpha helices that are folded into a flattened, elongated alpha-helix bundle in which two of the three conserved regions, conserved region 1 (CR1) and conserved region 3 (CR3), are exposed near the centre of one surface. CR1 and CR3, together with a part of alpha-6 and the DH/PH (pleckstrin homology) junction site, constitute the Rho GTPase interacting pocket.

Identifier: GO:0097161
Parent terms: is a protein domain specific binding
Aspect: molecular function
Evidence codes: IEA electronic annotation; ISO sequence orthology; ISS sequence or structural similarity

Genes annotated directly (1):
- Epha4 (Eph receptor A4): enables, ISS; IEA; ISO
